Module: M14.60
Species: Homo sapiens
Database: BloodGen3 blood transcription modules
Module aggregate: A29
Method: co-expression across 16 blood transcriptome conditions

Genes (17):
- ATG10 (autophagy related 10)
- CATSPER2 (cation channel sperm associated 2)
- CHRNA5 (cholinergic receptor nicotinic alpha 5 subunit)
- DUSP19 (dual specificity phosphatase 19)
- FKBP14 (FKBP prolyl isomerase 14)
- GDPD1 (glycerophosphodiester phosphodiesterase domain containing 1)
- GNB4 (G protein subunit beta 4)
- HSD17B7 (hydroxysteroid 17-beta dehydrogenase 7)
- KIAA0408 (KIAA0408)
- LOC648059
- HS.544637
- HS.560357
- MBOAT2 (membrane bound glycerophospholipid O-acyltransferase 2)
- MFSD11 (major facilitator superfamily domain containing 11)
- SEMA3E (semaphorin 3E)
- SPN (sialophorin)
- TRIM13 (tripartite motif containing 13)
